Organism: Homo sapiens
Source: Harmonizome dataset COMPARTMENTS Text-mining Protein Localization Evidence Scores
Set type: cellular component
Association: protein-cellular component associations from automated text-mining of biomedical literature
Measurement: association by text-mining

Genes (49):
- IL17C (interleukin 17C)
- RAD51C (RAD51 paralog C)
- XRCC2 (X-ray repair cross complementing 2)
- XRCC3 (X-ray repair cross complementing 3)
- RAD51B (RAD51 paralog B)
- CX3CL1 (C-X3-C motif chemokine ligand 1)
- CX3CR1 (C-X3-C motif chemokine receptor 1)
- CBR4 (carbonyl reductase 4)
- RAD51D (RAD51 paralog D)
- RAD51 (RAD51 recombinase)
- CNR2 (cannabinoid receptor 2)
- CBR3 (carbonyl reductase 3)
- PADI3 (peptidyl arginine deiminase 3)
- ERCC3 (ERCC excision repair 3, TFIIH core complex helicase subunit)
- XCR1 (X-C motif chemokine receptor 1)
- XPR1 (xenotropic and polytropic retrovirus receptor 1)
- TLR10 (toll like receptor 10)
- CCL15 (C-C motif chemokine ligand 15)
- TREM1 (triggering receptor expressed on myeloid cells 1)
- TOLLIP (toll interacting protein)
- FZD4 (frizzled class receptor 4)
- CXCR6 (C-X-C motif chemokine receptor 6)
- CCL5 (C-C motif chemokine ligand 5)
- NIT1 (nitrilase 1)
- CCL8 (C-C motif chemokine ligand 8)
- MRPL58 (mitochondrial ribosomal protein L58)
- CXCL11 (C-X-C motif chemokine ligand 11)
- TCEA1 (transcription elongation factor A1)
- CCL22 (C-C motif chemokine ligand 22)
- ITGA2 (integrin subunit alpha 2)
- CXCL5 (C-X-C motif chemokine ligand 5)
- PLCG2 (phospholipase C gamma 2)
- CCL3 (C-C motif chemokine ligand 3)
- SERPINB8 (serpin family B member 8)
- FBXL20 (F-box and leucine rich repeat protein 20)
- MLX (MAX dimerization protein MLX)
- CCR1 (C-C motif chemokine receptor 1)
- CXCR1 (C-X-C motif chemokine receptor 1)
- TLR5 (toll like receptor 5)
- CCR5 (C-C motif chemokine receptor 5)
- ERCC1 (ERCC excision repair 1, endonuclease non-catalytic subunit)
- FGFR3 (fibroblast growth factor receptor 3)
- OXTR (oxytocin receptor)
- CXCL9 (C-X-C motif chemokine ligand 9)
- CADM1 (cell adhesion molecule 1)
- CCR2 (C-C motif chemokine receptor 2)
- BANF1 (barrier to autointegration nuclear assembly factor 1)
- GJA1 (gap junction protein alpha 1)
- TNFRSF1B (TNF receptor superfamily member 1B)

Gene list: rad51c-xrcc3 complex
A DNA recombinase mediator complex that contains the Rad51 paralogs RAD51C and XRCC3, or orthologs thereof. (Gene Ontology, GO_0033065)
